Relations of Homo sapiens FAM174C in curated interaction databases, through Pathway Commons

FAM174C interacts with MAP2K7 (BioGRID) [PMID 35271311]; NSF (BioGRID) [PMID 35271311]; RAB11FIP2 (BioGRID) [PMID 35271311]; SLC41A1 (BioGRID) [PMID 35271311]; VAMP3 (BioGRID) [PMID 35271311].